Organism: Pseudomonas aeruginosa PAO1
Source: Gene Ontology annotations
Aspect: biological process
Evidence codes: IMP mutant phenotype

Genes annotated directly (2):
- PA0327 (hypothetical protein): involved in, IMP PMID:33674436
- tpx (2-Cys peroxiredoxin): involved in, IMP PMID:22609922

GO term: cellular response to hydrogen peroxide
Any process that results in a change in state or activity of a cell (in terms of movement, secretion, enzyme production, gene expression, etc.) as a result of a hydrogen peroxide (H2O2) stimulus.
Identifier: GO:0070301
Parent terms: is a cellular response to reactive oxygen species; is a response to hydrogen peroxide
